ALG10
Homo sapiens, Harmonizome dataset Pathway Commons Protein-Protein Interactions

ALG10, alpha-1,2-glucosyltransferase. This gene encodes a membrane-associated protein that adds the third glucose residue to the lipid-linked oligosaccharide precursor for N-linked glycosylation. That is, it transfers the terminal glucose from dolichyl phosphate glucose (Dol-P-Glc) onto the lipid-linked oligosaccharide Glc2Man9GlcNAc(2)-PP-Dol. The rat protein homolog was shown to specifically modulate the gating function of the rat neuronal ether-a-go-go (EAG) potassium ion channel. [provided by RefSeq, Jan 2010] (NCBI Entrez Gene Database, 84920)

Link: http://www.ncbi.nlm.nih.gov/gene/84920
Set type: interacting protein
Association: protein-protein associations from low-throughput or high-throughput protein-protein interaction data
Measurement: association by data aggregation

Genes (3):
KCNH2, UBC, KCNH1
